Transcription factor: TFDP2 (transcription factor Dp-2)
Species: Homo sapiens
Database: ChEA3 tissue library, innate immunity
Content: genes co-expressed with the factor in samples of this tissue

Co-expressed genes (300):
ODF2L, GPALPP1, TRMT9B, CDKL5, ZNF8, MCF2L2, ASTN2, ATP10B, ZNF891, NOPCHAP1, ZNF397, DNAL1, ASB3, RNFT2, KPNA5, LCLAT1, ZBTB8A, KIAA1328, ZNF431, CFAP54, TBC1D8B, DNASE1, EFHC1, ZSCAN30, FAM228B,
ZNF26, ZNF37BP, PCDHA4, INTU, MIPOL1, ZNF667, ZC3H8, ZNF793, YIPF4, FAM227A, ORC4, ZNF70, EFNA5, SLC35A3, ZNF462, INPP5F, ACVR2B, NEDD4, SYT14, LLNLF-187D8.1, TMEM45A, RPAP2, BMPR1B, RIMS2, ABCC9,
FRK, TNRC6B, ZBTB8B, PIAS2, TFAP4, ZNF829, FSIP2, CHST6, TTLL5, CNOT7, RILPL1, GSDMB, ZNF121, RUFY2, GABBR2, XRCC2, AFG2A, TMEM212, NEK5, LIX1, KCNJ6, FGF12, SRGAP1, MGAT4C, ADAMTSL3,
ZDHHC15, MGA, ZNF527, CACNA1A, PTPN14, OSBPL6, SULT1B1, WDPCP, RNF152, MAB21L3, CHST12, FGF13, PGM5P2, TTC19, RPS6KA5, ANKS1B, ZBTB25, PEX26, TLCD2, MMS22L, RAPGEF4, DPP6, CEP41, PLAG1, GUSBP3,
SCAI, ZNF605, ZNF562, MBD5, NHSL1, PLEKHH2, SERTAD4BP, RIC8B, TBC1D32, RIC3, ZNF471, FAM241A, SPIRE2, NPFFR1, ADAM32, CYP46A1, CYP3A5, PDZD8, TRIM41, MYLK3, CYB5R5, RP11-111M22.2, RPGRIP1L, ZNF426, SMAD2,
NEUROD1, ZNF83, RAD54L2, CCDC30, FANCD2, ZNF445, DNMT3A, FBXL17, GTF2IRD2, PRRT2, PRKAR2A, SPATA17, SLC3A1, RAD52, TMEM182, NAALADL2, COL8A1, GSTO2, ARHGEF26, COG8, RASEF, SLX4IP, SPINK9, C15orf40, LRRC37A,
WDR31, ZNF850, SLC24A2, ZNF546, ANK3, C2CD3, HNRNPA1P54, CCDC90B, USP49, RNF215, DPPA4, CFAP69, SKINT1L, OPHN1, SHISA2, MPV17L, CPEB1, CNDP1, ERBB3, MANSC1, PCDHB1, SPP2, ARID5B, SAG, TTPAL,
TMTC3, IFT22, CFAP92, EXPH5, NCAM1, CLSPN, PTGR3, REXO1L1P, XPNPEP3, SCYL3, ORC6, CNKSR3, SIX3, GEMIN6, PUS7L, ZNF568, CCDC180, PLD5, ZNF587, CA5A, Z97634.3, SLC13A5, FGF8, NMD3, EEF1A1P31,
KLRD1, AC004386.4, GPLD1, KAT7, CPT1C, CRPPA, CSTPP1, PLCE1, NME7, DCD, RP11-38O23.4, HERC4, FANK1, KCNB1, SHH, EYA1, RP11-24B13.2, RP11-229P13.2, C4orf36, SMAD9, CLDN11, BTBD9, CA14, EPB41L4A, RP11-324H7.1,
SLC25A16, AAK1, METTL2A, RP5-928E24.4, DISP2, AC008565.1, HTN1, CCDC122, CSMD3, AC006509.7, ARHGEF10, HEPACAM, RBMS3, SHOX, ZNF493, RPS3AP46, ZNF791, TYRO3, RP5-994D16.11, RBM22P2, GK5, GABPB2, CTD-2062F14.2, MSI1, ZNF280B,
PLA2R1, OR9Q1, CDH19, AC073065.3, GCNT3, NAV3, FAM107A, PGBD4, WDR90, TOGARAM2, ZNF268, PLEKHA6, HERC2P8, RP11-93O17.2, RP11-124L9.2, GDPGP1, MORC4, ZNF544, NRN1, LINC02210, COL28A1, FLVCR1, ETFBKMT, SRRM4, MARCKSL1P2,
GTF2IRD2B, FAM221A, FTO, ZNF835, POTEC, PDZD7, ARHGEF12, SCRG1, YAF2, TMEM67, SLC4A1, RP11-583F2.1, MS4A2, PCDHA5, AGO3, SCLY, FLRT2, GHR, HERC2P5, C12orf76, COMP, DFFA, ZNG1C, MRPL42, RP11-354K4.1
